vitamin transmembrane transporter activity
Dictyostelium discoideum, Gene Ontology annotations

Enables the transfer of a vitamin from one side of a membrane to the other.

Identifier: GO:0090482
Parent terms: is a transmembrane transporter activity
Child terms with annotated genes: biotin transmembrane transporter activity (1); thiamine transmembrane transporter activity (1)
Aspect: molecular function
Evidence codes: IEA electronic annotation

Genes annotated directly (1):
- DDB_G0272544 (reduced folate carrier family protein): enables, IEA

Further genes annotated to more specific terms (2):
DDB_G0292424, mcfK
